regulation of arginine catabolic process
Pseudomonas aeruginosa PAO1, Gene Ontology annotations

Any process that modulates the frequency, rate or extent of arginine catabolic process.

Identifier: GO:1900081
Synonyms: regulation of arginine breakdown; regulation of arginine catabolism; regulation of arginine degradation
Parent terms: is a regulation of amino acid metabolic process; is a regulation of amine catabolic process; is a regulation of small molecule metabolic process
Regulates: regulates L-arginine catabolic process
Aspect: biological process
Evidence codes: IMP mutant phenotype

Genes annotated directly (4):
- argR (transcriptional regulator ArgR): involved in, IMP PMID:9286981
- cbrB (two-component response regulator CbrB): involved in, IMP PMID:11401699
- gbuR (protein GbuR): involved in, IMP PMID:12029055
- anr (transcriptional regulator Anr): involved in, IMP PMID:1900277
